Organism: Xenopus laevis
Source: Gene Ontology annotations
Aspect: molecular function
Evidence codes: IEA electronic annotation; ISS sequence or structural similarity

Genes annotated directly (3):
- itpa.L (inosine triphosphatase L homeolog): enables, IEA
- itpa.S (inosine triphosphatase S homeolog): enables, IEA
- nudt16.L (nudix hydrolase 16 L homeolog): enables, ISS

GO term: dITP diphosphatase activity
Catalysis of the reaction: dITP + H2O = dIMP + H+ + diphosphate.
Identifier: GO:0035870
Synonyms: 2'-deoxyinosine-5'-triphosphate pyrophosphohydrolase activity; deoxyinosine triphosphate pyrophosphatase activity; dITP pyrophosphatase activity
Parent terms: is a nucleoside triphosphate diphosphatase activity
